Organism: Mus musculus
Source: Alliance of Genome Resources disease annotations
Evidence codes: IEA electronic annotation; TAS traceable author statement

Associated genes (6):
- Gm5414 (predicted gene 5414): implicated via orthology, IEA based on KRT6A (Hsa), KRT6B (Hsa)
- Gm5478 (predicted pseudogene 5478): implicated via orthology, IEA based on KRT6A (Hsa), KRT6B (Hsa)
- Krt16 (keratin 16): implicated, TAS (Krt16<tm1(KOMP)Vlcg>) PMID:22336941 | implicated via orthology, IEA based on KRT16 (Hsa)
- Krt17 (keratin 17): implicated via orthology, IEA based on KRT17 (Hsa)
- Krt6a (keratin 6A): implicated via orthology, IEA based on KRT6A (Hsa), KRT6B (Hsa)
- Krt6b (keratin 6B): implicated via orthology, IEA based on KRT6A (Hsa), KRT6B (Hsa)

Disease: pachyonychia congenita
A syndrome that is characterized by hypertrophic nails and hyperkeratosis of the hands and feet and has material basis in gene mutations that result in changes in keratin.
Identifier: DOID:0050449
Synonyms: congenital pachyonychia; congenital pachyonychias; pachyonychia congenita syndrome; PC-K6A
Parent terms: is a autosomal dominant disease; is a ectodermal dysplasia; is a nail disease
Child terms with annotated genes: steatocystoma multiplex (1)
